# GO0033630 positive regulation of cell adhesion mediated by integrin

Organism: Mus musculus
Source: miEAA, miRWalk GO mature

microRNAs (2):
mmu-miR-30e-5p mmu-miR-181a-5p
